Transcription factor: NR3C1 (nuclear receptor subfamily 3 group C member 1) (part 9 of 10)
Species: Homo sapiens
Database: UniBind robust binding sites
Method: ChIP-seq peaks with a well-placed motif match, within 1000 bases of a transcription start site; from most of the collection's experiments

Genes with a site, most supported first, continued:
RRN3P3, ENSG00000291060, SCNN1G, SCNN1B, CHP2, ENSG00000279756, ENSG00000289171, AC008731.1, SLC5A11, ENSG00000262587, LCMT1P1, LINC02175, LOC100421173, AQP8, AC016597.2, NUPR1, SULT1A2, ENSG00000288656, ENSG00000289755, ENSG00000289756, AC145285.6, ENSG00000205534, ENSG00000279583, SPN, RN7SKP127,
AC009133.4, TBX6, YPEL3, YPEL3-DT, CD2BP2, ITGAL, AC116348.3, ENSG00000261332, ZNF689, ENSG00000289491, RNF40, CFAP119, ENSG00000260082, AC106886.3, STX4, AC135050.3, AC009088.1, TRIM72, ITGAM, ITGAD, RUSF1, RUSF1-DT, AHSP, KRABD5, ZNF267,
IGHV3OR16-9, AC140658.2, ENSG00000270318, RARRES2P6, AGGF1P6, AC018558.7, AC018558.1, ENSG00000269622, C2orf69P1, RNA5SP406, ENSG00000261239, NETO2, ENSG00000260281, EIF4BP5, AC026470.2, CBLN1, SYNAGE, CNEP1R1, AC007610.2, AC007610.5, TENT4B, BRD7, AC007493.2, AC027688.1, AC007342.1,
ENSG00000288801, AC007496.1, AC007907.1, AC018553.2, IRX3, AC007491.1, IRX5, ENSG00000228695, CES1P1, CES1, AMFR, MT3, MT1H, NUP93, NUP93-DT, CETP, NLRC5, CPNE2, ENSG00000260148, CIAPIN1, COQ9, DOK4, ENSG00000260828, AC018552.3, DRC7,
KATNB1, MMP15, ENSG00000260545, RN7SL645P, CFAP263, RNU6-269P, ENSG00000279889, RPL12P36, LINC02126, AC012325.1, BEAN1, AC010542.2, ENSG00000260650, TERB1, RRAD, ELMO3, FBXL9P, TMEM208, TPPP3, ZDHHC1, ENSG00000280214, CARMIL2, ENKD1, C16orf86, TSNAXIP1,
RANBP10, THAP11, NUTF2, CENPT, PSMB10, ENSG00000289618, MIR6773, ENSG00000279649, CDH3-AS1, RNA5SP429, RNU6-22P, VPS4A, NFAT5, MIR1538, AC012321.1, WWP2, MIR140, PDXDC2P, ENSG00000290709, ENSG00000260537, IL34, CHST4, ZNF821, IST1, ENSG00000260664,
ZFHX3-AS1, ENSG00000279420, AC009053.2, PDPR2P, RPS4Y1P1, CTRB2, CTRB1, ENSG00000240338, LOC100506281, AC009054.2, CHST6, ENSG00000291051, VN2R10P, NUDT7, WWOX-AS2, AC027279.2, AC092376.2, MAF, AC092718.9, AC092142.2, ENSG00000261235, ENSG00000280044, HSBP1, CDH13-AS2, ENSG00000288849,
ENSG00000260410, ENSG00000261471, KLHL36, USP10, AC025280.2, ENSG00000270313, GINS2, AC018695.9, COX4I1, EMC8, AC018695.8, ENSG00000289932, ENSG00000279907, ENSG00000269667, MTHFSD, FLJ30679, AC009108.2, AC130467.1, AC093519.2, ENSG00000260795, LINC02181, C16orf95, C16orf95-DT, JPH3, MIR6775,
ENSG00000260420, AC138028.3, RNU6-430P, CMPK1P2, SPATA2L, VPS9D1-AS1, DRC4, RPH3AL-AS1, RPH3AL, ENSG00000262294, LIAT1, LOC105371430, ENSG00000263300, TLCD3A, ENSG00000262133, ENSG00000235361, BHLHA9, SLC43A2, AC099684.3, RTN4RL1, OVCA2, AC090617.10, AC090617.2, LOC101927839, SMG6,
SRR, TRPV3, TRPV1, ENSG00000262903, HASPIN, P2RX1, AC127521.1, SPNS2, ENSG00000229782, SMTNL2, RPS12P29, TM4SF5, C17orf107, CHRNE, PFN1, ENO3, USP6, WSCD1, XAF1, ALOX12P2, SPICP3, ALOX12, BCL6B, SLC16A11, ASGR2,
CLDN7, ENSG00000262302, YBX2, PLSCR3, SENP3, SHBG, ENSG00000214999, ALOX12B, MIR4314, VAMP2, BORCS6, ENSG00000279152, ENSG00000271002, LINC00324, CTC1, LOC124903916, ODF4, PIK3R6, PIK3R5, NTN1, AC118755.1, DHRS7C, GLP2R, GSG1L2, AC005323.1,
MYOCD-AS1, ARHGAP44, ARHGAP44-AS1, HS3ST3A1, HS3ST3B1, AC013248.1, RN7SL792P, TRIM16, ZNF286A, ENSG00000255104, CENPV, UBB, ENSG00000239203, LINC02090, NT5M, MIR6777, SREBF1, RPS2P57, AC087164.1, LLGL1, FLII, MIEF2, LGALS9C, ENSG00000291090, FOXO3B,
ZNF286B, TRIM16L, SLC5A10, AC007952.4, SNORD3D, EPN2, ULK2, AC015726.2, ENSG00000226096, NATD1, KCNJ12, ENSG00000274748, ENSG00000263368, LGALS9, ENSG00000263604, NOS2, ENSG00000266527, LYRM9, ENSG00000266202, ENSG00000288923, KRT18P55, TMEM97, SARM1, AC002094.4, ENSG00000279532,
H3P41, PIGS, AC005726.2, RPS12P28, ERAL1, ENSG00000264066, MIR451B, MIR144, MIR4732, MIR451A, LOC100421028, TAOK1, AC068025.1, MIR4523, ENSG00000264031, ABHD15, CORO6, AC104564.2, AC104982.2, EFCAB5, SLC6A4, ENSG00000266120, ENSG00000264958, AC011840.3, ENSG00000279431,
AC127024.2, ENSG00000264538, AC127024.4, AC127024.5, CRLF3, ATAD5, ADAP2, MIR4733, ENSG00000265118, RAB11FIP4, RN7SL45P, MIR365BHG, SUZ12, ENSG00000265293, ENSG00000280020, RHBDL3, C17orf75, ENSG00000263749, CDK5R1, AC079336.1, AC079336.4, ENSG00000279781, ASIC2, ENSG00000265125, AC024614.2,
AC004147.5, LIG3, Vault, ENSG00000267102, ENSG00000267745, ENSG00000267312, PGBDF, MMP28, CCL5, 7SK, ENSG00000271013, LYZL6, AC243829.1, LHX1-DT, RPL18AP12, C17orf78, DUSP14, AC243571.2, DDX52, AC243585.1, LOC101929494, EPOP, MLLT6, ENSG00000279119, LOC100287808,
CWC25, MIR4727, SPMAP1, LASP1NB, FBXO47, AC006441.4, RDM1P5, AC091178.2, STAC2, ENSG00000264663, ZPBP2, ORMDL3, LRRC3C, AC090844.2, MSL1, MIR6866, MIR6867, LOC100421674, TOP2A, IGFBP4, TNS4, ENSG00000279775, KRT24, KRT26, KRT10-AS1,
KRTAP3-3, KRTAP2-1, KRTAP2-4, KRTAP2-5P, KRTAP4-6, KRTAP9-2, KRTAP29-1, KRTAP17-1, TBC1D3P7, KRT37, KRT16, KRT42P, ENSG00000278954, HAP1, C17orf113, KCNH4, AC099811.5, COASY, ENSG00000267765, AC100793.4, VPS25, CNTD1, COA3, RNU6-287P, IFI35,
VAT1, RND2, LOC124904136, ENSG00000279602, LINC00910, ARL4D, WHSC1L2P, LOC124904152, LSM12, G6PC3, HROB, UBTF, ENSG00000288877, RUNDC3A, RNU6-453P, GPATCH8, FZD2, DBF4B, ADAM11, PLCD3, FMNL1, ENSG00000267121, MAP3K14, LINC02210, LINC02210-CRHR1,
CRHR1, MAPT, KANSL1-AS1, ENSG00000289729, ENSG00000262031, TBKBP1, TBX21, AC018521.7, PNPO, ENSG00000234494, RNU6-1201P, SNX11, SKAP1, HOXB-AS1, ENSG00000239552, HOXB3, HOXB7, HOXB8, HOXB9, TTLL6, LOC124900395, ENSG00000248895, ZNF652, ZNF652-AS1, AC091180.5,
NXPH3, AC009720.1, PPP1R9B, AC015909.3, ENSG00000262759, CHAD, ENSG00000279089, AC006141.1, CA10, ENSG00000261965, TOM1L1, HLF, TMEM100, ANKFN1, NOG, AC106858.1, MIR3614, RNF126P1, RNU7-134P, RN7SKP94, MPO, PPM1E, ENSG00000265313, VMP1, PTRH2,
RNU6-450P, TBC1D3P1-DHX40P1, LOC105371848, ENSG00000267526, ENSG00000280852, SCARNA20, RPL32P32, CHCT1, KRT18P61, LINC02875, MED13, ENSG00000289293, EFCAB3, ENSG00000279713, ENSG00000264907, ENSG00000265262, ENSG00000272383, ENSG00000271749, AC005828.4, TCAM1P, PRR29, ENSG00000291117, ENSG00000264057, GNA13, LINC02563,
CEP112, RN7SL735P, ENSG00000289587, RPL36AP48, AC007448.3, ENSG00000279880, RN7SL622P, SLC16A6, MIR635, ABCA9, SEC24AP1, PRO1804, ABCA5, KCNJ16, KCNJ2-AS1, SOX9, ENSG00000288605, LOC124904115, SSTR2, ENSG00000264860, ENSG00000265469, COG1, VCF1, MTNAP1, SDK2,
DNAI2, BTBD17, GPR142, ENSG00000236770, CD300H, CD300LD, FADS6, OTOP3, ARMC7, MIR6785, TRIM47, TRIM65, AC087289.2, CDK3, RNF157-AS1, RNF157, QRICH2, SPHK1, RHBDF2, SNORD1C, ST6GALNAC1, LINC00868, LOC105371899, ENSG00000280122, AC111182.2,
LOC112268198, LINC01973, IL40, RN7SL236P, ENSG00000289922, ENGASE, CBX4, LOC124904072, GAA, AC087741.2, ENSG00000280248, AC120024.1, ENSG00000262000, AC127496.3, AC127496.5, BAIAP2-DT, PVALEF, LINC03048, BAHCC1, SLC25A10, ENSG00000262831, SIRT7, MAFG, MAFG-AS1, MILIP,
PYCR1, DCXR, DCXR-DT, AC129510.2, MIR4525, RAB40B, ENSG00000289945, ENSG00000263063, ENSG00000262898, THOC1, ENSG00000263884, AP001178.3, ENSG00000266575, SMCHD1, CBX3P2, LINC00667, ENSG00000264575, AP001496.2, ENSG00000279885, AP005202.1, ARHGAP28, ENSG00000266441, LOC101927188, MTCL1, GACAT2,
AP001531.1, TWSG1, TWSG1-DT, AP001033.3, AP005432.2, ENSG00000263627, ZNF415P1, RNA5SP449, AC006238.1, AP001180.4, ENSG00000263682, LINC01255, AP001120.1, MPPE1, AP001269.4, ENSG00000267480, PPIAP56, ENSG00000279275, LINC01906, AP005242.3, GREB1L, RN7SL233P, SLC35D4, ENSG00000212051, PSMA8,
ENSG00000263862, AQP4, CHST9, AC090365.1, DSC3, RNF125, ENSG00000263917, AC011825.2, CLUHP6, AC015563.2, GAREM1, LOC112268208, ENSG00000228835, KLHL14, ASXL3, ENSG00000267642, NOL4, AC104985.1, ZSCAN30, ZNF271P, AC011815.1, ZNF396, MIR187, FHOD3, ENSG00000279543,
AC100781.1, RPL17P45, SLC14A2, AC021517.2, AC023421.2, PIAS2, KATNAL2, RNU6-1131P, ZBTB7C-AS2, RNA5SP456, ENSG00000279629, MIR4743, SMAD7, DYM-AS1, AC100778.1, AC100778.4, DYM, RPL17-C18orf32, RPL17, SNORD58B, SKA1, MAPK4, ELAC1, ENSG00000267699, ENSG00000289868,
RAB27B, ENSG00000267402, LOC105372126, AC090236.2, ALPK2-AS1, MALT1, MALT1-AS1, AC104365.2, LMAN1, CCBE1, AC010776.3, RPLP0P12, RNU6-567P, RNU4-17P, AC090409.2, SERPINB8, LOC105372165, TMX3, DOK6, ENSG00000264845, GTSCR1, AC090415.2, ENSG00000263958, LINC02864, C18orf63,
AC009704.3, TSHZ1, ENSG00000264116, SMIM21, AC021506.1, ENSG00000266312, RNU6-346P, ENSG00000279811, ENSG00000267287, SLC66A2, AC139100.2, PARD6G, MADCAM1, POLRMT, AC004449.1, PLPPR3, PRTN3, KISS1R, AC005379.1, WDR18, GRIN3B, RNU6-2, ABCA7, GPX4, ATP5F1D,
CIRBP-AS1, PWWP3A, AC005329.3, GAMT, DAZAP1, REEP6, PCSK4, AC027307.1, AC012615.5, ABHD17A, BTBD2, ENSG00000275468, MKNK2, AP3D1, OAZ1, ENSG00000273734, LINGO3, AC005258.2, LMNB2, GADD45B, RNU6-993P, TLE5, GNA11, RPL35P10, S1PR4,
ENSG00000289471, CELF5, ENSG00000252408, CACTIN-AS1, AC005954.2, ATCAY, NMRK2, SNORD37, AC016586.1, FSD1, AC011498.3, AC011498.6, AC005594.1, KDM4B, PTPRS, TINCR, SAFB2, SAFB, RFX2-AS1, ENSG00000267415, ENSG00000280394, ALKBH7, ENSG00000214347, AC008760.2, STXBP2,
AC008763.1, MCEMP1, ENSG00000269763, CTXN1, ENSG00000269139, ENSG00000289255, FBN3, AC022146.2, KANK3, MIR4999, ACTL9, ZNF559, ZNF559-ZNF177, ENSG00000283108, ZNF561, ZNF561-AS1, LOC124900430, RPL10P15, C3P1, SHFL, PPAN, PPAN-P2RY11, ICAM1, RAVER1, AC114271.1,
S1PR5, ATG4D, MIR1238, RNU7-140P, MIR199A1, MIR6886, ENSG00000279807, DOCK6, PLPPR2, ZNF653, ENSG00000267477, ZNF627, ZNF441, ZNF491, AC008543.5, ZNF439, ZNF763, ZNF433-AS1, RNA5SP467, ZNF20, RPL28P5, ZNF44, ZNF563, ZNF709, ENSG00000269755,
ENSG00000269693, WDR83OS, ENSG00000269590, MAST1, GCDH, MIR5695, ENSG00000279044, NACC1, STX10, MRI1, ENSG00000267519, MIR181D, MIR181C, BRME1, CC2D1A, DCAF15, EEF1DP1, MISP3, MIR1199, TECR, MIR639, AC004257.1, LOC124904643, ENSG00000279716, AKAP8L,
PGLYRP2, CYP4F22, ENSG00000267594, ENSG00000290070, CHERP, AC008764.6, AC008764.7, ENSG00000279748, SIN3B, RN7SL835P, BABAM1, ENSG00000269307, MVB12A, AC010319.3, SLC27A1, INSL3, ENSG00000269145, IFI30, RAB3A, PDE4C, CIST1, RN7SL513P, MIR3189, ELL, TMEM59L,
KLHL26, COPE, DDX49, ENSG00000064489, RFXANK, ENSG00000213999, BORCS8, NR2C2AP, PBX4, ZNF253, ENSG00000267220, ZNF486, BNIP3P20, ENSG00000289297, ENSG00000268357, AC011467.7, ZNF730, AC074135.1, BNIP3P37, ENSG00000269471, ZNF724, ENSG00000269107, ENSG00000283201, AC092329.4, ZNF91,
VN1R93P, BNIP3P39, ENSG00000279425, BNIP3P40, AC005307.1, AC005394.1, ENSG00000267799, LOC124904682, UQCRFS1, UQCRFS1-DT, VSTM2B-DT, C19orf12, ENSG00000289030, ENSG00000267433, RNA5SP472, ZNF507, PDCD5, TDRD12, AC008736.2, ENSG00000267245, GPATCH1, LRP3, ENSG00000267714, AC008738.5, CEBPA,
CEBPA-DT, CEBPG, CHST8, KCTD15, ENSG00000277013, ENSG00000289539, AC016587.1, ENSG00000270849, LSM14A, ENSG00000266953, LOC401913, ENSG00000269037, LINC00904, ZNF30, ENSG00000270876, FXYD5, FAM187B2P, ENSG00000283479, AC002511.2, ENSG00000288731, ENSG00000289246, TMEM147, TMEM147-AS1, ENSG00000291292, PMIS2,
HAUS5, HAUS5-DT, TYMSP2, PROSER3, ARHGAP33, PRODH2, KIRREL2, RN7SL402P, TYROBP, AF038458.2, SYNE4, ENSG00000279504, ZFP14, AC074138.1, ZNF850, ZNF850-DT, ZNF420, AC010632.1, ZNF585B, ZNF793, ZNF793-AS1, ENSG00000289748, ENSG00000291089, AC008395.1, AC011479.2,
RN7SL663P, PPP1R14A, AC005789.1, TSLIG3C, RASGRP4, RYR1, MAP4K1-AS1, AC022144.1, RINL, ENSG00000269547, ENSG00000268510, IFNL4, ENSG00000213926, LRFN1, SAMD4B, AC011445.2, ZFP36, SUPT5H, LGALS17A, ENSG00000269460, CCNP, HIPK4, PRX, SERTAD3, SERTAD3-AS1,
SHKBP1, LTBP4, ENSG00000237118, CYP2A7P2, CYP2B6, CYP2T3P, CYP2S1, AC011462.4, ERICH4, PCAT19, CEACAM21, AC243960.1, ENSG00000280014, ENSG00000268997, ENSG00000269354, AC243967.3, DMRTC2, LYPD4, ZNF574, ENSG00000289115, MIR4323, AC010247.2, DEDD2, TMEM145, CXCL17,
PHLDB3, PINLYP, ZNF225-AS1, ZNF225, ZNF233, ENSG00000267590, ZNF112, ZNF180, CBLC, CLASRP, ZNF296, AC005757.1, MIR330, EML2-AS1, MEIOSIN, DMPK, ENSG00000269148, MYPOP, NOVA2, IGFL3, IGFL2-AS1, IGFL1P2, HIF3A, AC007193.1, ENSG00000269151,
PNMA8C, CALM3, GNG8, DACT3, DACT3-AS1, BBC3, C5AR2, MEIS3, SULT2A1, PLA2G4C, AC011466.1, EMP3, GRIN2D, KCNJ14, ENSG00000268465, SULT2B1, IZUMO1, NUCB1-AS1, AC026803.2, MIR6798, KCNA7, ENSG00000269009, KASH5, LOC101928295, FLT3LG,
ENSG00000273189, RPL13A, SNORD33, SNORD32A, MIR150, COX6CP7, PRR12, RNU6-841P, MIR4751, ZNF473CR, ZNF473-AS1, ENSG00000269540, IZUMO2, AC008655.2, ENSG00000142539, MYBPC2, GARIN5A, EMC10, C19orf81, SHANK1, CLEC11A, ENSG00000284711, KLK8, SIGLEC9, ENSG00000267990,
ENSG00000267895, AC063977.6, SIGLECL1, ENSG00000267905, ENSG00000254760, ENSG00000269181, ENSG00000268957, HAS1, FPR3, ZNF649, ZNF350, AC010320.3, ZNF880, ZNF808, ZNF701, ZNF665, BIRC8, PRKCG, CNOT3, TMC4, ENSG00000251431, LILRA4, TTYH1, AC245884.1, ENSG00000235681,
LILRA2, ENSG00000237323, LILRB4, LILRP2, KIR3DP1, KIR3DL2, FCAR, ENSG00000267265, ENSG00000267149, ENSG00000267110, TMEM86B, ENSG00000268729, TMEM150B, COX6B2, GARIN5B, AC020922.3, TMEM238, UBE2S, ISOC2, FIZ1, ZNF865, U2AF2, AC008735.2, RFPL4AP1, ZNF787,
ZNF667-AS1, ZNF667, ENSG00000279405, ZFP28, ZFP28-DT, ZNF470, ZNF470-DT, ZIM2, ZIM3, AURKC, ZIK1, TPRG1LP1, ZNF551, ENSG00000269026, AC010326.3, ENSG00000270804, ZNF814, ZNF256, ZNF135, ZNF329, LOC100887072, RNF225, ENSG00000268543, ENSG00000286104, TMEM18-DT,
AC092159.3, ENSG00000228799, ENSG00000232057, ENSG00000288786, ALLC, DCDC2C, AC010907.1, ENSG00000229550, ENSG00000291325, LINC00487, AC007463.1, U91324.1, AC092617.1, AC093904.4, ITGB1BP1, CPSF3, AC082651.4, LOC124900530, SNORA80B, NOL10, RN7SL832P, AC092687.2, ATP6V1C2, ENSG00000270488, KCNF1,
SLC66A3, NTSR2, AC012456.2, MIR3681HG, LOC105373432, LRATD1, DDX1, MYCNOS, GACAT3, RAD51AP2, VSNL1, GEN1, RNA5SP86, APOB, LOC100507562, ENSG00000228999, ENSG00000235497, RPS13P4, ENSG00000286829, CENPO, PTRHD1, POMC, ENSG00000235072, DTNB, ENSG00000217718,
GAREM2, ENSG00000286707, CIMIP2C, DPYSL5, AC013472.2, EMILIN1, NRBP1, SNORD53, SNORD53B, ENSG00000280154, ENSG00000278908, CAPN13, GALNT14, RNA5SP90, EHD3, SRD5A2, ENSG00000223951, ENSG00000119812, AC079352.1, CRIM1, CRIM1-DT, FEZ2, PRKD3-DT, ENSG00000235586, ENSG00000232518,
TTC39DP, ARHGEF33, LOC375196, CDKL4, MAP4K3-DT, ENSG00000288992, EML4, LOC124900542, KCNG3, LINC01819, AC010883.3, RN7SL531P, PLEKHH2, DYNC2LI1, PREPL, CAMKMT, ENSG00000278957, LINC01833, ENSG00000274547, SIX3, SIX3-AS1, LOC124907760, AC093702.1, AC009236.2, AC017006.1,
AC093732.2, AC093732.1, ENSG00000234690, MIR559, KCNK12, FOXN2, RNU4-49P, GTF2A1L, LHCGR, ENSG00000279956, ELOBP3, ENSG00000214602, RNU6-439P, AC009975.2, CRYGGP, LOC105374597, CRTC1P1, ENSG00000223897, RNU6-997P, ENSG00000235937, SPTBN1, AC012358.1, ENSG00000227799, CFAP36, CCDC85A,
FANCL, AC007250.1, ENSG00000271707, RPL21P33, RNU4-51P, LOC100422418, RPS29P10, ENSG00000232144, AC009501.3, PELI1, ENSG00000270354, LINC01800, RNU6-548P, LOC124906140, ENSG00000214533, LOC101927661, AC023115.1, ENSG00000235495, ENSG00000235968, C1D, PLEK, ENSG00000203395, ENSG00000229462, ARHGAP25, LINC01888,
RN7SL604P, ENSG00000232228, ANXA4, ENSG00000275381, RPL23AP92, TIA1, PCYOX1, ENSG00000235035, VAX2, ATP6V1B1-AS1, ENSG00000289615, NOTO, SMYD5, CCT7, AC005041.4, M1AP, LINC01291, LINC01293, TACR1, EVA1A-AS, LOC124906195, AC012355.1, ST6GALNAC2P1, ENSG00000276362, ENSG00000186854,
TGOLN2, ENSG00000290110, ENSG00000270532, SH2D6, SNORD94, LOC124900517, RNF103, AC133644.2, ENSG00000214354, SMYD1, MIR4780, ANKRD36BP2, IGKV2D-40, IGKV1D-8, AC233266.2, ENSG00000214330, ENSG00000235147, MRPS5, ZNF892, ENSG00000289370, ENSG00000236750, ADRA2B, STARD7, ENSG00000204685, CIAO1,
NEURL3, KANSL3, LMAN2L, ENSG00000289135, ANKRD39, LOC100420569, ANKRD36B, ZAP70, VWA3B, LINC02611, CRACDL, AC092667.1, CHST10, NMS, ENSG00000230140, RPL31, AC016738.1, BBIP1P1, CREG2, RFX8, RPS6P3, LOC105373514, AC007271.1, IL36R, ENSG00000205716,
IL18R1, AC007278.1, SLC67A2, TMEM182, AC013727.1, ENSG00000233639, TGFBRAP1, TSLIG2, ENSG00000272994, NCK2, AC009505.1, ENSG00000229360, ENSG00000226905, ENSG00000235325, ACTP1, SULT1C5P, CCDC138, BUB1, LOC105373554, ACOXL-AS1, AC068491.3, MIR4435-2, ENSG00000227842, AC093675.1, ENSG00000278962,
ZC3H8, LOC124907871, IL1B, IL38, ENSG00000234174, PAX8-AS1, MIR1302-3, ENSG00000287165, DPP10-AS3, HTR5BP, ENSG00000290590, CCDC93, ENSG00000279227, STEAP3, CFAP221, RPL17P15, MTATP6P26, INHBB, AC018866.1, GLI2, TFCP2L1, RPS17P7, ENSG00000286481, ENSG00000235491, AC023347.1,
ENSG00000290113, ENSG00000213236, LOC105373604, BIN1, CYP27C1, AC068282.2, MIR4783, RNU4-48P, SFT2D3, ENSG00000286873, AC068483.1, LINC02572, ENSG00000286957, LINC01856, ENSG00000291116, RAB6C, RAB6C-AS1, ENSG00000224087, ENSG00000227632, MED15P5, AMER3, LOC124907890, ARHGEF4, ARHGEF4-AS1, ENSG00000223631,
MIR4784, ENSG00000204434, AJ239322.1, YBX1P7, AC011243.1, TMEM163, ENSG00000287463, SNORA40B, LCT, MCM6, NXPH2, AHCYP4, ENSG00000229131, LRP1B, KYNU, ENSG00000279166, ENSG00000232606, ENSG00000281469, ENSG00000232238, AC105402.4, LYPD6, LINC01931, ENSG00000234272, STAM2, AC079790.2,
ENSG00000228837, AC074099.1, ENSG00000230562, AC013731.1, RNU6-932P, ENSG00000234890, ENSG00000289488, AC005042.2, BAZ2B, CD302, AC009961.4, LY75, LY75-CD302, ITGB6, RN7SL423P, TBR1, SLC4A10, FIGN, CSRNP3, AC009495.1, SCN1A, LRP2, LOC124900531, UBR3, ENSG00000213981,
LINC01124, DLX1, LOC105373742, LOC124906146, OLA1, ENSG00000280414, CHRNA1, MIR933, HOXD11, HOXD1, HAGLR, MIR7704, ENSG00000279160, MTX2, LINC01116, RNU6ATAC14P, RNA5SP112, AC074286.1, ENSG00000226273, AC019080.4, PDE11A-AS1, ENSG00000229744, ENSG00000227241, CHROMR, ENSG00000237298,
ENSG00000287149, CCDC141, SESTD1, MIR1258, ENSG00000270289, ENSG00000234663, PPP1R1C, NCKAP1, AC093639.3, FSIP2, ENSG00000226747, ENSG00000227227, MIR1245A, MIR1245B, SLC40A1, ASNSD1, ASDURF, ENSG00000286165, PMS1, ORMDL1, STAT4-AS1, LINC01827, RN7SL820P, LOC124900529, ENSG00000231699,
BOLL, SATB2-AS1, FTCDNL1, ENSG00000227004, TYW5, MAIP1, ENSG00000291279, ENSG00000290906, CASP10, KIAA2012-AS1, ENSG00000226261, AC064836.2, FAM117B, ICA1L, AC080075.1, RAPH1, KRT18P39, AC007679.1, INO80D, AC007383.3, ENSG00000237580, MIR7845, AC007879.1, AC007879.3, ARPC1BP1,
PTH2R, H3P9, LANCL1, PCED1CP, MIR4776-1, MIR4776-2, ATIC, ENSG00000237525, ENSG00000216721, MREG, AC098820.3, IGFBP2, DIRC3, ARPC2, AAMP, CATIP-AS1, ENSG00000288819, WNT10A, LINC01494, CRYBA2, MIR375, MIR3131, STK16, GLB1L, TUBA4B,
AC114803.1, RESP18, ENSG00000232789, DNPEP-AS1, SPEGNB, CHPF, TMEM198, SLC4A3, ENSG00000231802, EPHA4, AC079834.2, CT75, RNF228, SGPP2, SCG2, ENSG00000226539, AP1S3, FAM124B, ENSG00000289265, ENSG00000230621, COL4A3, SCYGR5, DAW1, ENSG00000272237, AC009410.1,
ENSG00000290097, DNER, SLC16A14, SP140L, SPATA3, NMUR1, NPPC, ECEL1P2, AC068134.2, DIS3L2P1, INPP5D, AC013726.1, PPFIA1P1, USP40, ENSG00000178836, LOC101927896, AGAP1-IT1, GBX2, GBX2-AS1, LOC93463, LOC105373953, PRLH, ERFE, ILKAP, ENSG00000202099,
MIR4441, AC023787.2, AC079612.2, OR9S24P, RNPEPL1, ENSG00000276949, AGXT, SNED1, AC093585.1, FARP2, LINC03100, ENSG00000291147, DEFB126, C20orf96, NRSN2, TMEM74B, NSFL1C, SIRPB2, SIRPA, AL117335.1, ENSG00000226644, ENSG00000286022, AL121899.4, SNORD110, EBF4,
RPL19P1, CPXM1, PCED1A, VPS16, PTPRA, OXT, DDRGK1, ATRN, ADISSP, SPEF1, MIR103A2, MIR103B2, AL139350.1, AL121781.1, ENSG00000231071, PRNT, AL121890.5, CDS2, RNU1-55P, TMX4, SNAP25, SNAP25-AS1, ENSG00000224961, ENSG00000234265, AL121782.1,
FLRT3, RNU6-228P, RNU6-1159P, RNU6-115P, SNRPB2, AL034428.1, AL035045.1, RPL12P12, RPL17P1, ENSG00000243810, AL121759.2, LINC00237, RPS15AP1, NKX2-4, LOC105372558, NKX2-2, ENSG00000279082, LINC01726, SLC25A6P1, LINC00261, ENSG00000230400, LOC124904963, LINC03125, AL390037.1, GZF1,
AL109954.2, CST9, LOC107985432, CST5, RNU1-23P, ENSG00000274173, RNU6-1257P, ENSG00000225344, ENTPD6, AL121904.1, ENSG00000227195, MIR663A, LOC107985433, DEFB122, MCTS2, HM13-AS1, RNU6-384P, AL110115.2, MIR3193, COX4I2, ABALON, PDRG1, HCK, TM9SF4, AL049539.1,
TSPY26P, POFUT1, PLAGL2, MIR1825, KIF3B, ENSG00000287850, ENSG00000286311, COMMD7, ENSG00000285382, DNMT3B, BPIFB6, RPL31P2, AL031668.1, MIR499A, MIR499B, PROCR, AL356652.1, MMP24, MIR1289-1, ERGIC3, RBM39, ENSG00000289872, AL035420.3, ENSG00000232406, SLA2,
NDRG3, NNAT, CTNNBL1, VSTM2L, TTI1, RPRD1B, LBP, SLC32A1, TOP1, CHD6, NEFHP2, PTPRT, PTPRT-DT, L3MBTL1, TOX2, RN7SL443P, GDAP1L1, FITM2, MIR3646, KCNK15, LINC01260, PABPC1L, ENSG00000233352, SDC4, WFDC2,
ENSG00000229900, WFDC6, ENSG00000291238, WFDC9, UBE2C, TNNC2, SNX21, ZSWIM1, SLC12A5, SLC12A5-AS1, RPL13P2, CD40, CDH22, TP53RK, ENSG00000271784, LOC101927377, ENSG00000289329, RPL35AP, SULF2, ENSG00000215448, ENSG00000276923, AL049541.1, AL035106.1, PREX1, SNORD12,
ENSG00000277967, ENSG00000283529, ENSG00000290421, KCNB1, PTGIS, RNU6-919P, AL161937.1, LINC01275, CEBPB-AS1, RNU7-6P, LINC01524, AL391097.3, ENSG00000241721, MIR4756, BCAS1, CYP24A1, PFDN4, RTF2, LINC01716, SPO11, ENSG00000124097, PCK1, ENSG00000215440, PRELID3B, ZNF831,
AL035250.1, AL389889.1, ENSG00000176659, CDH4, MIR3195, SS18L1, MTG2, ENSG00000289537, LOC105376995, AL357033.1, ENSG00000223669, MRGBP, OGFR-AS1, TCFL5, DIDO1, ENSG00000272259, ENSG00000222439, CHRNA4, SRMS, FNDC11, HELZ2, ZNF512B, SAMD10, AL355803.1, AL121581.2,
NPBWR2, IL9RP5, RNA5-8SP10, ANKRD30BP1, RNA5SP488, ABCC13, AP001172.1, AP000962.1, TMPRSS15, MIR548X, ENSG00000271486, NCAM2, AP001117.1, AP000477.1, AP000235.1, CYYR1-AS1, USP16, AF129075.2, ENSG00000232687, MAP3K7CL, ENSG00000156273, AP000240.1, ENSG00000228817, ENSG00000174680, KRTAP13-2,
KRTAP20-4, ENSG00000234107, HUNK, ENSG00000237138, SYNJ1, PAXBP1-AS1, LOC124900470, ENSG00000224427, OLIG2, ENSG00000249209, LOC105369306, CHAF1B, SIM2, AP001429.1, AP001434.1, ENSG00000231123, LINC00114, LINC01700, AF064860.1, DSCAM-AS1, LINC00323, AP006748.1, PCSEAT, MIR6814, RIPK4,
ENSG00000289513, UMODL1, TFF3, SLC37A1, AP001628.2, AP001046.1, MIR6070, CSTB, AATBC, ENSG00000225331, PFKL, AP001062.1, ENSG00000230061, KRTAP12-3, KRTAP12-2, KRTAP12-5P, ENSG00000289144, ITGB2-AS1, AL133499.1, BX322557.1, MIR6815, AP001469.2, ENSG00000289511, CU104787.1, ENSG00000225293,
AP000365.1, TPTEP1, ENSG00000228122, ENSG00000237358, CECR3, ENSG00000228045, AC016026.2, ENSG00000093100, ENSG00000237517, CLTCL1, ENSG00000287146, UFD1-AS1, C22orf39, ENSG00000281548, GP1BB, TANGO2, MIR185, ENSG00000236540, MIR3618, MIR1306, TRMT2A, RANBP1, RTN4R, DGCR6L, AC007663.3,
ENSG00000277971, CCDC74BP1, SERPIND1, SNAP29, PI4KA, LINC01637, ENSG00000284665, CCDC116, LOC107985532, MIR301B, YPEL1, AP000553.9, IGLV4-69, IGLVI-68, AC245452.5, IGLVI-63, ENSG00000233720, IGLVV-58, ENSG00000253126, IGLV11-55, IGLV1-51, ENSG00000232515, IGLV7-46, IGLV7-43, IGLV1-40,
ENSG00000226595, IGLV3-32, ENSG00000231392, ENSG00000275772, ENSG00000237127, ENSG00000226420, IGLC2, IGLC3, IGLJ4, IGLC4, IGLC5, ENSG00000211682, ENSG00000290449, ENSG00000225413, VPREB3, ENSG00000251357, SPECC1L, SPECC1L-ADORA2A, ADORA2A, LRRC75B, AP000356.2, SGSM1, LOC124900481, CRYBB3, Z98949.3,
SEZ6L, LOC105372971, RNA5SP495, ASPHD2, MIR548J, ENSG00000278404, PITPNB, TTC28-AS1, ENSG00000277460, ENSG00000276675, RHBDD3, EWSR1, LOC102723305, NF2, MIR6818, SEC14L2, ENSG00000214161, SEC14L6, TCN2, DUSP18, ENSG00000237977, AC004542.1, AC004542.2, PLA2G3, RNU6-1128P,
PIK3IP1, ENSG00000228839, SLC5A1, ENSG00000237439, RTCB, RNA5SP497, ETFRF1P1, LARGE1, Z82196.1, MIR3909, HMOX1, MCM5, APOL6, AL049748.1, APOL1, MYH9-DT, FOXRED2, CSF2RB, ENSG00000287236, ENSG00000201078, TMPRSS6, ELFN2, MFNG, CARD10, SH3BP1,
ENSG00000285304, MIR658, ENSG00000278948, POLR2F, C22orf23, AL022322.1, DDX17, AL021707.1, DNAL4, NPTXR, CBX6, ENSG00000225720, LOC101927202, APOBEC3H, MGAT3, ENSG00000235647, ENSG00000261202, ADSL, ENSG00000284431, ENSG00000289292, MIR4766, EP300-AS1, CHADL, TOB2, PMM1,
TNFRSF13C, WBP2NL, NDUFA6, NDUFA6-DT, A4GALT, BIK, LINC01639, EFCAB6, EFCAB6-DT, PNPLA3, PARVG, AL031595.2, PRR5, ARHGAP8, Z82243.1, AL008718.2, UPK3A, FBLN1, BX324167.2, AL121672.1, PPARA, ENSG00000230634, CELSR1, ENSG00000280312, LINC01644,
TAFA5, LOC124905142, NHIP, LOC124905143, MIR3667, ENSG00000226954, BRD1, MOV10L1, TRABD, SELENOO, TRABD-AS1, MAPK12, CR559946.1, PPP6R2, TYMP, KLHDC7B-DT, ARSA, ENSG00000289244, CNTN4, ENSG00000288831, ENSG00000229241, ENSG00000230182, AC026202.2, MIR4790, RAD18,
SRGAP3, SRGAP3-AS4, LHFPL4, ENSG00000235338, AC022382.1, JAGN1, EMC3, ENSG00000291224, FANCD2, ENSG00000291078, ATP2B2, ENSG00000287964, ATG7, AC022001.2, AC022001.3, TSEN2, LINC02022, CHCHD4, TMEM43, AC093496.1, AC090952.2, AC090957.1, COL6A4P1, MIR3134, MIR563,
AC090946.1, AC090948.2, LINC00690, AC010139.1, DAZL, SATB1, ENSG00000287069, KAT2B, C11orf98P3, ENSG00000223791, RPL31P20, ENSG00000229421, RPS20P15, ENSG00000272282, EOMES, RPS12P5, ENSG00000199927, LOC124906377, GADL1, H3P11, STT3B, GPD1L, CMTM6, TRIM71, PDCD6IP,
NBPF21P, TRANK1, ENSG00000224080, ITGA9, CTDSPL, ITGA9-AS1, DLEC1, ENSG00000231668, XYLB, ENSG00000284669, RPSA, MYRIP, ENSG00000223797, ZNF620, AC018358.1, VIPR1, GASK1A, ZKSCAN7, ENSG00000252410, TMEM158, LARS2, SACM1L, ENSG00000230530, FLT1P1, CCR1,
LRRC2, CRIPTO, FAM240A, PRSS46P, ENSG00000206549, ENSG00000226074, ENSG00000284672, PTH1R, MYL3, SETD2, ENSG00000227398, CSPG5, CDC25A, UCN2, ARIH2, ARIH2OS, P4HTM, LOC124909376, CCDC71, IHO1, BSN, BSN-DT, INKA1, TRAIP, MST1R,
AC105935.1, MON1A, RBM5, ENSG00000207922, HYAL1, RBM15B, ENSG00000280422, RPL29, ENSG00000242849, ENSG00000173366, PPM1M, WDR82, GLYCTK, PPP2R5CP, NISCH, NT5DC2, UQCC5, SNORD19, ENSG00000252787, ENSG00000280904, ENSG00000271137, ITIH1, ITIH3, ENSG00000243696, MUSTN1,
STIMATE, STIMATE-MUSTN1, SFMBT1, ENSG00000280417, TKT, SNORD38C, AC012467.1, ARHGEF3-AS1, APPL1, HESX1, PDHA1P1, RPP14, HTD2, SCAANT1, LINC00994, ADAMTS9-AS1, RNU6-787P, KBTBD8, AC020655.1, AC114401.1, TAFA4, ENSG00000239263, ENSG00000240265, AC099328.2, ENSG00000290077,
LOC105377155, ENSG00000270562, GPR27, ENSG00000285708, ENSG00000163602, ENSG00000241622, ROBO2, AC117462.1, ENSG00000244281, EPHA3, MIR8060, EPHA6, LOC124909397, CLDND1, CLDND1-AS1, GPR15, AC021660.4, RPL19P7, RNU6-1263P, LINC00973, NIT2, ABI3BP, RDUR, ENSG00000288557, LINC01215
